Organism: Caenorhabditis elegans
Source: WormEnrichr library Coexpression Predicted GO Biological Process 2018
Set type: genes predicted for the term from their co-expression with genes already linked to it

Genes (199):
aagr-1, aagr-2, abhd-3.2, abt-4, AC3.5, ace-2, acl-7, acly-1, acox-1.4, acs-1, acy-4, adt-2, aex-1, amt-1, amt-4, apy-1, aqp-7, asb-2, avr-15, B0303.11, B0395.3, bar-1, bas-1, C01B10.3, C04E12.4,
C04E12.5, C17B7.5, C26B9.5, C31H5.6, catp-3, catp-7, cbl-1, cdr-2, ceh-18, cnnm-2, col-42, coq-1, cpna-1, cpz-2, csq-1, ctsa-1.1, ctsa-1.2, ctsa-2, ctsa-3.1, cyp-33C3, cyp-33C7, cyp-33C9, cyp-33E1, cyp-33E2, cyp-34A5,
cyp-34A8, daf-12, dcar-1, dhcr-24, dhp-1, dlk-1, dpy-31, dpyd-1, elo-6, F07A11.5, F11F1.1, F19C7.4, F32H5.1, F35C8.5, F35F10.1, F56F10.1, fat-5, fbl-1, fbp-1, fozi-1, fshr-1, gana-1, gas-1, gba-1, gcp-2.1,
gcy-28, glc-1, glna-1, glna-2, gob-1, gon-1, got-1.2, gpa-12, gpd-2, gpd-3, grd-3, gta-1, gtl-1, haao-1, haf-4, haf-9, him-4, hpd-1, inx-16, ist-1, itr-1, K02F3.2, K07E1.1, K07E3.4, K08D8.5,
K12H4.7, kcc-1, kcc-2, kin-15, kin-16, kin-30, klf-1, kmo-1, kynu-1, ldp-1, lgc-32, lgc-50, lin-18, mans-2, mbl-1, mca-1, mca-2, mgl-2, mlt-7, mrp-1, mrp-3, msi-1, ncr-1, nep-2, nhr-80,
nhr-85, nhx-2, nhx-3, nkb-3, oatr-1, old-1, pah-1, pat-12, pbo-4, pck-2, pcp-1, pcp-2, pcp-3, pcp-4, pgp-10, pgp-11, pgp-12, pgp-3, plc-1, pmt-2, pod-2, prdh-1, prk-1, pyk-2, qdpr-1,
R02F2.8, R07E3.1, R07E3.4, R08F11.1, R09F10.1, rhr-1, sbp-1, slc-17.6, slc-36.2, slc-36.5, slo-2, sma-10, sma-4, smp-2, snf-3, spl-3, sptl-1, srdh-1, srp-6, sta-2, strt-10, sulp-2, sulp-7, sulp-8, T16G12.1,
tdo-2, tmem-135, ttm-2, twk-25, twk-33, twk-34, txt-11, upb-1, vglu-3, vha-20, vha-5, vha-6, Y105C5A.24, Y16B4A.2, Y32F6A.4, Y32F6A.5, Y32F6B.1, Y38F2AR.12, Y47G6A.5, Y4C6B.2, Y70G10A.3, Y7A5A.1, zipt-2.1, zipt-2.2

Gene list: glycoprotein catabolic process (GO:0006516)
